Gene list: Progressive Supranuclear Palsy
Species: Homo sapiens
Database: Enrichr library GeDiPNet 2023
Set type: genes associated with a disease
Resource: http://gedipnet.bicnirrh.res.in/

Genes (14):
ASAP1, SP1, RUNX2, MAPT, TRIM11, IRF4, PIK3C2G, SRSF2, SLCO1A2, MOBP, CD8B, EIF2AK3, TRA2B, STX6
